ZNF761 (zinc finger protein 761)
Homo sapiens, ChEA3 tissue library, all tissues

Content: genes co-expressed with the factor in samples of this tissue

Co-expressed genes (300):
SLC44A1, GNRH2, BMPER, CTC-260E6.12, RP11-406H23.5, UGT8, LGSN, AASS, SYNDIG1, ZNF525, LCT, RP5-966M1.7, LSM12, HIGD1AP17, MS4A18, AGKP1, C6orf62, OCLN, WRN, ZNF286A, GALNT13, ZNF844, ANKIB1, PRDX3, ZC3H4,
MT1B, PARD6B, GEN1, ZNF544, THUMPD1, TBL1XR1, CTD-2311M21.2, TMEM41B, SET, PGM3, AK4, EIF4E, BCAS1, TPM3P9, HSPD1P10, TRPM6, EIF2S3, AKR1B1P1, RP11-420K10.1, ZNF141, CRB1, ZNF826P, OR52K3P, DCP2, ZNF286B,
INHCAP, IDH1, DNAJC3, SERTM2, RP11-119D9.4, ZFP42, TRMT61B, ZNF121, CTD-2331H12.5, UBE4A, SACM1L, RP11-62J1.3, CHP1, ZNF442, ANKRD10, SINHCAF, B3GNT7, CDK7, RP11-611O2.3, CSTF1, GPBP1, BMS1P2, SKIL, ZNF443, DNAJC16,
ZNF486, APOC3, DNTTIP2, CSNK1A1, SAR1A, PHACTR2, MORF4L1, PAFAH1B2, NANOG, ZNF430, SSR1, TMTC3, VSIG10, BAG4, INSL6, ZNF451, TLK1, TMEM170A, GNAI3, ORC3, PPP1CB, ZNF160, QTRT2, CST5, FOXL2NB,
TOR1AIP2, TAF9B, DCAF13, ZNF649, PDXDC2P, RP11-176H8.1, SLC25A5, TTC36, DENND2C, AC022182.2, HSPE1-MOB4, ARF4P2, VDAC1P11, LDHAL6CP, ABHD12B, SUGT1, CAPZA1, ANKRD18CP, ARHGAP8, SEC22B, STAM2, MRPL42, NAA15, CTTNBP2, TAF1B,
SLC2A13, RP11-74M13.4, AFP, SENP5, C18orf54, SLC2A3, POU5F2, CACUL1, PSMC6, ZNF99, ZNF814, PDE6A, PRDM7, ADCY10, DERL2, LEAP2, RP11-420K14.1, PLCE1, EXPH5, CTSV, CCNC, UBE2W, ENPP6, CLDN11, ESRP1,
TMEM33, NUP43, ZNF721, IGHV3-48, MAGOHB, SLC26A6, MSH2, LSAMP, EIF4EP2, ANKRD42, NR6A1, ESCO1, HAT1, DCPH1, ZNF808, RP11-80H18.3, MMS22L, TMC3, BCL10, RBM28, ZNG1A, SAMD8, EFCAB3, DOP1B, GTF2H2B,
CHMP1B2P, LCLAT1, REDIC1, ENPP7P8, XX-CR54.1, RP11-173E2.1, RP11-526A4.1, ZNF331, RP11-307N16.6, GTF2IP7, ZNF195, AC144530.1, SPMIP5, STRC, SAR1B, HIBCH, TRAV2, RDX, NPAP1, RP13-726E6.2, ZNF587, RPL9P32, CCDC15, TPRXL, BCLAF3,
CARMIL1, ZNF518A, ZNF790, CLOCK, UGP2, RP3-412A9.12, MAP7D2, HNRNPA3P8, AP006285.1, AP006285.2, SLX4IP, RP11-123C21.2, DNAJC25, IGLV3-19, C2orf92, RBBP5, MARVELD2, HELLS, IGSF11, TMEM150C, ZNG1E, ZNF320, SLC22A25, LNX1, MTND1P19,
GAN, DEPDC4, MRLN, GLB1L3, SUMO1, NDUFV2P1, SLC25A52, TMEM135, ESCO2, UNC13C, RANBP17, COPB1, CRIPTO3, ZNF701, SYAP1, HLA-L, ASPA, SLC39A10, NCMAP, TRIM59, SULT1C5P, CTC-232P5.4, DUSP12P1, CTD-2561J22.2, OSTC,
PDE6C, VPS54, ZNF652, ZNF587B, CTC-281F24.3, ZNF74, FAM13A, ETAA1, RADX, ZNF124, SNX2, TUNAR, ZNF850, ZNF519, PAAF1, SIRAL1, PIK3C2G, PRIM2, ILF2, SYDE2, RP11-49K24.5, RP11-307A17.2, CCDC150, CFAP92, ARHGAP28,
USHBP1, RP11-153M7.3, CDK5RAP1, ALG5, SBNO1, RP11-745A24.1, ARL1, RNFT2, ZNF813, TCF23, ATP5PBP7, TMEM236, ORC5, RP11-16E23.4, CHRM5, TXNL1, WTAP, ZNF208, PLPPR1, EXOSC2, APOA1, SERINC5, KRTAP9-6, PKD1L2, PATJ
